Organism: Homo sapiens
Source: Enrichr library Rummagene signatures
Set type: gene sets mined from supplementary tables of open-access papers
Resource: https://rummagene.com/

Labelled down (38):
- MTA3 (metastasis associated 1 family member 3)
- LAMP1 (lysosome associated membrane protein 1)
- NDUFB6 (NADH:ubiquinone oxidoreductase subunit B6)
- ARAF (A-Raf proto-oncogene, serine/threonine kinase)
- EGF (epidermal growth factor)
- LDHB (lactate dehydrogenase B)
- CXCL1 (C-X-C motif chemokine ligand 1)
- PPP1CB (protein phosphatase 1 catalytic subunit beta)
- CXCL3 (C-X-C motif chemokine ligand 3)
- SUCLG1 (succinate-CoA ligase GDP/ADP-forming subunit alpha)
- NEO1 (neogenin 1)
- VPS37A (VPS37A subunit of ESCRT-I)
- RPS20 (ribosomal protein S20)
- SEMA6C (semaphorin 6C)
- SOD2 (superoxide dismutase 2)
- CFL2 (cofilin 2)
- TPI1 (triosephosphate isomerase 1)
- ATP5F1A (ATP synthase F1 subunit alpha)
- PSMB5 (proteasome 20S subunit beta 5)
- CCNG1 (cyclin G1)
- PFKM (phosphofructokinase, muscle)
- CA3 (carbonic anhydrase 3)
- PGK1 (phosphoglycerate kinase 1)
- WWP1 (WW domain containing E3 ubiquitin protein ligase 1)
- FOS (Fos proto-oncogene, AP-1 transcription factor subunit)
- PPP1R3C (protein phosphatase 1 regulatory subunit 3C)
- CKMT2 (creatine kinase, mitochondrial 2)
- JAK1 (Janus kinase 1)
- ACO2 (aconitase 2)
- CAMK2D (calcium/calmodulin dependent protein kinase II delta)
- AMPD1 (adenosine monophosphate deaminase 1)
- ACTN2 (actinin alpha 2)
- CACNG1 (calcium voltage-gated channel auxiliary subunit gamma 1)
- NDUFB9 (NADH:ubiquinone oxidoreductase subunit B9)
- ENO3 (enolase 3)
- PRKAA2 (protein kinase AMP-activated catalytic subunit alpha 2)
- TPM2 (tropomyosin 2)
- CXCL2 (C-X-C motif chemokine ligand 2)

Set: PMC3102668-pone.0019774.s021.xls-LR10 Vs LR9-down Regulation-Human Gene
Study: PMC3102668
